Organism: Mus musculus
Source: DIANA-TarBase v9

Targets supported by HITS-CLIP (1):
Galnt10

microRNA: mmu-miR-7004-3p
